Organism: Arabidopsis thaliana
Source: Gene Ontology annotations
Aspect: molecular function
Evidence codes: IBA biological aspect of ancestor; IDA direct assay; IEA electronic annotation

Genes annotated directly (1):
- AT5G12040 (Nitrilase/cyanide hydratase and apolipoprotein N-acyltransferase family protein): enables, IDA PMID:24461228; IEA; IBA

GO term: omega-amidase activity
Catalysis of the reaction: a monoamide of a dicarboxylic acid + H2O = a dicarboxylate + NH4+. Substrates include 2-oxosuccinamate and 2-oxoglutaramate, which get converted to oxaloacetate and 2-oxoglutarate, respectively.
Identifier: GO:0050152
Synonyms: w-amidase activity
Parent terms: is a hydrolase activity, acting on carbon-nitrogen (but not peptide) bonds, in linear amides
